# protein localization to kinetochore (GO:0034501)

Organism: Caenorhabditis elegans
Source: WormEnrichr library GO Biological Process GeneRIF Predicted zscore
Set type: genes predicted for the term from their co-expression with genes already linked to it

Genes (200):
T07F8.4, msh-6, plk-1, cdl-1, tba-2, bub-3, smc-3, pcn-1, mcm-10, dscc-1, evl-14, sna-2, nasp-2, ubr-5, mat-1, mut-7, ctf-4, cfim-2, npp-8, zyg-12, rae-1, unc-59, cdt-2, Y53F4B.9, swsn-6,
ung-1, mip-2, rpa-2, citk-1, swsn-9, pri-1, wapl-1, glh-3, cdk-1, phf-10, tba-1, smc-5, drsh-1, rga-3, C08F8.3, T19H12.2, rsa-2, set-2, rif-1.1, klp-19, lin-53, rba-1, hira-1, srrt-1, cec-6,
rad-51, orc-3, mcd-1, sep-1, F12F6.1, npp-3, icp-1, nefr-1, set-21, C50F2.2, crn-1, glp-1, pola-1, efl-1, brc-1, rcor-1, prp-8, skp-1, spdl-1, dut-1, vrk-1, attf-2, lex-1, mtr-4, hcp-2,
lin-54, athp-1, ced-9, lin-65, hrpf-2, ccep-97, nop-1, smrd-1, dnsn-1, smc-4, isw-1, hcp-4, bltp-2, act-2, capg-2, nmy-2, kle-2, npp-10, brf-1, K02F6.7, bmk-1, mbtr-1, imb-2, ulp-2, sftb-1,
ergo-1, zen-4, pcmd-1, wee-1.3, mcm-2, sas-1, snpc-4, npp-6, div-1, gon-4, him-17, cku-70, npp-15, mus-101, sin-3, dna-2, dcr-1, syf-3, F40F8.11, spd-2, gpr-2, dsh-2, pig-1, smc-6, mel-28,
cyb-1, mcm-7, mre-11, F59E12.1, lin-35, C50B6.3, fzy-1, knl-1, T07C4.3, mat-3, Y77E11A.7, hcp-1, pqn-59, pole-1, lin-5, rod-1, ythc-2, ints-7, ari-1.4, spd-5, fcd-2, emb-5, mlh-1, ndc-80, npp-21,
duo-3, pash-1, tim-1, rha-1, sdc-1, meg-4, wdr-5.1, ddx-17, mcm-3, apc-1, mes-4, ect-2, tbb-1, ubq-1, scc-3, apr-1, hat-1, rnr-1, cyk-4, spt-16, hcf-1, spt-5, top-2, hsr-9, hcp-6,
aspm-1, cdc-5L, mcm-5, orc-1, npp-5, swsn-7, him-1, mcm-6, ani-1, orc-4, chk-1, smgl-2, mcm-4, hel-1, citk-2, swsn-2.2, scc-1, him-10, orc-5, ifet-1, rpa-1, C49F5.6, pold-1, gsox-1, capg-1
